tendon development
Homo sapiens, Gene Ontology annotations

The process whose specific outcome is the progression of a tendon over time, from its formation to the mature structure. A tendon is a fibrous, strong, connective tissue that connects muscle to bone or integument and is capable of withstanding tension. Tendons and muscles work together to exert a pulling force.

Identifier: GO:0035989
Parent terms: is a connective tissue development
Child terms with annotated genes: tendon formation (2)
Aspect: biological process
Evidence codes: IBA biological aspect of ancestor; ISS sequence or structural similarity

Genes annotated directly (2):
- SCX (scleraxis bHLH transcription factor): involved in, ISS
- COMP (cartilage oligomeric matrix protein): involved in, IBA

Further genes annotated to more specific terms (1):
- BMP4 (bone morphogenetic protein 4)
